Organism: Danio rerio
Source: Gene Ontology annotations
Aspect: biological process
Evidence codes: IMP mutant phenotype

Genes annotated directly (1):
- mstnb (myostatin b): acts upstream of or within, IMP PMID:27458428

GO term: negative regulation of skeletal muscle tissue development
Any process that stops, prevents, or reduces the frequency, rate or extent of skeletal muscle tissue development.
Identifier: GO:0048642
Synonyms: down regulation of skeletal muscle development; down-regulation of skeletal muscle development; downregulation of skeletal muscle development
Parent terms: is a negative regulation of striated muscle tissue development; is a regulation of skeletal muscle tissue development
Regulates: negatively regulates skeletal muscle tissue development
